mrna cleavage factor complex
Homo sapiens, Harmonizome dataset GO Cellular Component Annotations

Any macromolecular complex involved in cleavage or polyadenylation of mRNA molecules. (Gene Ontology, GO_0005849)

Link: http://amigo.geneontology.org/amigo/term/GO:0005849
Set type: cellular component
Association: gene-cellular component associations from curated gene annotations
Measurement: association by literature curation

Genes (15):
NUDT21 PIP5K1A TUT1 CSTF2 FIP1L1 CPSF6 CPSF1 CLP1 CPSF3 PCF11 WDR33 CPSF7 CPSF4 CSNK1A1 CPSF2
